H-NS complex
Homo sapiens, Enrichr library Jensen COMPARTMENTS

Set type: proteins located in a subcellular compartment
Resource: http://compartments.jensenlab.org/

Genes (138):
- A1BG (alpha-1-B glycoprotein)
- ANOS1 (anosmin 1)
- ANP32A (acidic nuclear phosphoprotein 32 family member A)
- APCDD1 (APC down-regulated 1)
- ARPP21 (cAMP regulated phosphoprotein 21)
- ATP6V0D1 (ATPase H+ transporting V0 subunit d1)
- AZIN2 (antizyme inhibitor 2)
- BIN2 (bridging integrator 2)
- BIN3 (bridging integrator 3)
- BSCL2 (BSCL2 lipid droplet biogenesis associated, seipin)
- CAPNS1 (calpain small subunit 1)
- CASR (calcium sensing receptor)
- CCAR1 (cell division cycle and apoptosis regulator 1)
- CHIA (chitinase acidic)
- CLEC4C (C-type lectin domain family 4 member C)
- CLPB (ClpB family mitochondrial disaggregase)
- COG6 (component of oligomeric golgi complex 6)
- CRIP3 (cysteine rich protein 3)
- CRLF1 (cytokine receptor like factor 1)
- CTTNBP2 (cortactin binding protein 2)
- CYB5A (cytochrome b5 type A)
- CYP27A1 (cytochrome P450 family 27 subfamily A member 1)
- DCAF6 (DDB1 and CUL4 associated factor 6)
- DIO3 (iodothyronine deiodinase 3)
- EFS (embryonal Fyn-associated substrate)
- ELAVL1 (ELAV like RNA binding protein 1)
- ELF3 (E74 like ETS transcription factor 3)
- EMP1 (epithelial membrane protein 1)
- EXTL3 (exostosin like glycosyltransferase 3)
- FAM20C (FAM20C golgi associated secretory pathway kinase)
- FBXW10 (F-box and WD repeat domain containing 10)
- FBXW10B (F-box and WD repeat domain containing 10B)
- FLNA (filamin A)
- FOXP3 (forkhead box P3)
- FPR2 (formyl peptide receptor 2)
- FPR3 (formyl peptide receptor 3)
- FZD9 (frizzled class receptor 9)
- GAD1 (glutamate decarboxylase 1)
- GALK1 (galactokinase 1)
- GCAT (glycine C-acetyltransferase)
- GLI3 (GLI family zinc finger 3)
- GNS (glucosamine (N-acetyl)-6-sulfatase)
- GPR162 (G protein-coupled receptor 162)
- GRAP2 (GRB2 related adaptor protein 2)
- GSS (glutathione synthetase)
- GZMB (granzyme B)
- H1-1 (H1.1 linker histone, cluster member)
- HCFC1 (host cell factor C1)
- HLA-C (major histocompatibility complex, class I, C)
- HLA-DRB1 (major histocompatibility complex, class II, DR beta 1)
- HNRNPA1 (heterogeneous nuclear ribonucleoprotein A1)
- HNRNPD (heterogeneous nuclear ribonucleoprotein D)
- HS3ST2 (heparan sulfate-glucosamine 3-sulfotransferase 2)
- HSA-MIR-182-5P
- HSA-MIR-542-5P
- HSA-MIR-885-5P
- HSCB (HscB mitochondrial iron-sulfur cluster cochaperone)
- HSD11B2 (hydroxysteroid 11-beta dehydrogenase 2)
- HTRA1 (HtrA serine peptidase 1)
- HYLS1 (HYLS1 centriolar and ciliogenesis associated)
- ICOSLG (inducible T cell costimulator ligand)
- IL3RA (interleukin 3 receptor subunit alpha)
- KDM5D (lysine demethylase 5D)
- KIN (Kin17 DNA and RNA binding protein)
- KIR2DL1 (killer cell immunoglobulin like receptor, two Ig domains and long cytoplasmic tail 1)
- KIR2DL3 (killer cell immunoglobulin like receptor, two Ig domains and long cytoplasmic tail 3)
- LRBA (LPS responsive beige-like anchor protein)
- LY86 (lymphocyte antigen 86)
- MAT1A (methionine adenosyltransferase 1A)
- MECP2 (methyl-CpG binding protein 2)
- MMP8 (matrix metallopeptidase 8)
- NAA15 (N-alpha-acetyltransferase 15, NatA auxiliary subunit)
- NAAA (N-acylethanolamine acid amidase)
- NCAM1 (neural cell adhesion molecule 1)
- NOC2L (NOC2 like nucleolar associated transcriptional repressor)
- NPEPPS (aminopeptidase puromycin sensitive)
- NPPA (natriuretic peptide A)
- OCM (oncomodulin)
- OXT (oxytocin/neurophysin I prepropeptide)
- PGPEP1 (pyroglutamyl-peptidase I)
- PIEZO2 (piezo type mechanosensitive ion channel component 2)
- PPARGC1B (PPARG coactivator 1 beta)
- PPP1R8 (protein phosphatase 1 regulatory subunit 8)
- PPP3R1 (protein phosphatase 3 regulatory subunit B, alpha)
- PRELP (proline and arginine rich end leucine rich repeat protein)
- PRF1 (perforin 1)
- RAD51 (RAD51 recombinase)
- RHBDF1 (rhomboid 5 homolog 1)
- RHNO1 (RAD9-HUS1-RAD1 interacting nuclear orphan 1)
- RIT1 (Ras like without CAAX 1)
- RNASE3 (ribonuclease A family member 3)
- RNF112 (ring finger protein 112)
- RPL26 (ribosomal protein L26)
- RPS5 (ribosomal protein S5)
- SDCBP (syndecan binding protein)
- SERPINI1 (serpin family I member 1)
- SFRP4 (secreted frizzled related protein 4)
- SGSH (N-sulfoglucosamine sulfohydrolase)
- SHMT2 (serine hydroxymethyltransferase 2)
- SLC24A1 (solute carrier family 24 member 1)
- SLC25A5 (solute carrier family 25 member 5)
- SLC6A12 (solute carrier family 6 member 12)
- SLC6A13 (solute carrier family 6 member 13)
- SLC6A19 (solute carrier family 6 member 19)
- SLCO2A1 (solute carrier organic anion transporter family member 2A1)
- SNHG14 (small nucleolar RNA host gene 14)
- SORD (sorbitol dehydrogenase)
- SPI1 (Spi-1 proto-oncogene)
- SPIN1 (spindlin 1)
- SPINK1 (serine peptidase inhibitor Kazal type 1)
- SRPX2 (sushi repeat containing protein X-linked 2)
- SSTR2 (somatostatin receptor 2)
- ST8SIA2 (ST8 alpha-N-acetyl-neuraminide alpha-2,8-sialyltransferase 2)
- STAG1 (STAG1 cohesin complex component)
- SUGCT (succinyl-CoA:glutarate-CoA transferase)
- TBC1D24 (TBC1 domain family member 24)
- TCF20 (transcription factor 20)
- TCHH (trichohyalin)
- TFF3 (trefoil factor 3)
- TKT (transketolase)
- TNFAIP6 (TNF alpha induced protein 6)
- TNFSF15 (TNF superfamily member 15)
- TNNT1 (troponin T1, slow skeletal type)
- TNPO1 (transportin 1)
- TNPO2 (transportin 2)
- TOP1 (DNA topoisomerase I)
- TRHR (thyrotropin releasing hormone receptor)
- TRIM47 (tripartite motif containing 47)
- TRN-GTT2
- TWIST2 (twist family bHLH transcription factor 2)
- UAP1 (UDP-N-acetylglucosamine pyrophosphorylase 1)
- UBAC1 (UBA domain containing 1)
- UBR5 (ubiquitin protein ligase E3 component n-recognin 5)
- UGDH (UDP-glucose 6-dehydrogenase)
- VIPR1 (vasoactive intestinal peptide receptor 1)
- WNK1 (WNK lysine deficient protein kinase 1)
- YBX3 (Y-box binding protein 3)
- ZBTB20 (zinc finger and BTB domain containing 20)
